amidase activity
Schizosaccharomyces pombe, Gene Ontology annotations

Catalysis of the reaction: a monocarboxylic acid amide + H2O = a monocarboxylate + NH4+.

Identifier: GO:0004040
Synonyms: acetamidase activity
Parent terms: is a hydrolase activity, acting on carbon-nitrogen (but not peptide) bonds, in linear amides
Child terms with annotated genes: asparaginase activity (4); formamidase activity (1); nicotinamidase activity (1)
Aspect: molecular function
Evidence codes: IEA electronic annotation

Genes annotated directly (3):
- fah1 (acetamidase): enables, IEA
- SPOM_SPAC869.01 (amidase): enables, IEA
- fah2 (fatty-acid amide hydrolase): enables, IEA

Further genes annotated to more specific terms (6):
- pnc1 (nicotinamidase Pnc1)
- SPOM_SPAC186.03 (L-asparaginase)
- SPOM_SPAC869.04 (formamidase-like protein)
- SPOM_SPAC977.12 (L-asparaginase)
- SPOM_SPBPB21E7.09 (L-asparaginase)
- SPOM_SPBPB8B6.05C (L-asparaginase)
